# neuron remodeling

Organism: Homo sapiens
Source: Gene Ontology annotations
Aspect: biological process
Evidence codes: IBA biological aspect of ancestor; IDA direct assay; IEA electronic annotation; ISS sequence or structural similarity; TAS traceable author statement

The developmentally regulated remodeling of neuronal projections such as pruning to eliminate the extra dendrites and axons projections set up in early stages of nervous system development.

Genes annotated directly (11):
- RND1 (Rho family GTPase 1): involved in, IDA PMID:11095956
- SCARF1 (scavenger receptor class F member 1): involved in, ISS; IBA; IEA
- EDNRA (endothelin receptor type A): involved in, IEA
- C1QA (complement C1q A chain): involved in, ISS (part of vertebrate eye-specific patterning; occurs in dorsal lateral geniculate nucleus); IEA
- FARP2 (FERM, ARH/RhoGEF and pleckstrin domain protein 2): acts upstream of or within, IDA PMID:12351724
- APP (amyloid beta precursor protein): involved in, ISS
- ADGRB3 (adhesion G protein-coupled receptor B3): involved in, IBA
- CX3CL1 (C-X3-C motif chemokine ligand 1): involved in, TAS PMID:20920788
- EPHA8 (EPH receptor A8): involved in, ISS; IEA
- C3 (complement C3): involved in, ISS (part of vertebrate eye-specific patterning; occurs in dorsal lateral geniculate nucleus); IEA
- ANKS1A (ankyrin repeat and sterile alpha motif domain containing 1A): involved in, ISS; IEA

Identifier: GO:0016322
Synonyms: neuron remodelling; neuronal remodeling
Parent terms: is a neuron maturation
